Myopathy
Homo sapiens, Harmonizome dataset DisGeNET Gene-Disease Associations

A muscular disease in which the muscle fibers do not function resulting in muscular weakness. (Experimental Factor Ontology, EFO_0004145)

Link: https://www.disgenet.org/browser/0/1/0/C1832370
Set type: disease
Association: gene-disease associations curated from genetic association studies
Measurement: genetic association by data aggregation from genome-wide association and other genetic association studies

Genes (103):
- FLNC (filamin C)
- CASQ1 (calsequestrin 1)
- UCHL1 (ubiquitin C-terminal hydrolase L1)
- HLA-DRB1 (major histocompatibility complex, class II, DR beta 1)
- CHCHD10 (coiled-coil-helix-coiled-coil-helix domain containing 10)
- MYH14 (myosin heavy chain 14)
- HRAS (HRas proto-oncogene, GTPase)
- TARS2 (threonyl-tRNA synthetase 2, mitochondrial)
- MEGF10 (multiple EGF like domains 10)
- INA (internexin neuronal intermediate filament protein alpha)
- STAC3 (SH3 and cysteine rich domain 3)
- DMD (dystrophin)
- PUS1 (pseudouridine synthase 1)
- MYOT (myotilin)
- KLK7 (kallikrein related peptidase 7)
- GRHL3 (grainyhead like transcription factor 3)
- DYSF (dysferlin)
- GFAP (glial fibrillary acidic protein)
- AMPH (amphiphysin)
- TRIM32 (tripartite motif containing 32)
- SPEG (striated muscle enriched protein kinase)
- ACTA1 (actin alpha 1, skeletal muscle)
- EPHB1 (EPH receptor B1)
- B2M (beta-2-microglobulin)
- ISCU (iron-sulfur cluster assembly enzyme)
- KY (kyphoscoliosis peptidase)
- TTN (titin)
- HLA-DQA1 (major histocompatibility complex, class II, DQ alpha 1)
- KCNQ1 (potassium voltage-gated channel subfamily Q member 1)
- CAV3 (caveolin 3)
- TARDBP (TAR DNA binding protein)
- SSUH2 (ssu-2 homolog)
- PYROXD1 (pyridine nucleotide-disulphide oxidoreductase domain 1)
- VDAC1 (voltage dependent anion channel 1)
- LDB3 (LIM domain binding 3)
- TOR1AIP1 (torsin 1A interacting protein 1)
- CLN3 (CLN3 lysosomal/endosomal transmembrane protein, battenin)
- ETFDH (electron transfer flavoprotein dehydrogenase)
- ALB (albumin)
- VMA21 (vacuolar ATPase assembly factor VMA21)
- PYGM (glycogen phosphorylase, muscle associated)
- TRIM54 (tripartite motif containing 54)
- HSPB2 (heat shock protein family B (small) member 2)
- PTBP1 (polypyrimidine tract binding protein 1)
- STIM1 (stromal interaction molecule 1)
- REST (RE1 silencing transcription factor)
- FHL1 (four and a half LIM domains 1)
- HSPB3 (heat shock protein family B (small) member 3)
- ATF2 (activating transcription factor 2)
- KIF1B (kinesin family member 1B)
- BIN1 (bridging integrator 1)
- TPM3 (tropomyosin 3)
- SELENON (selenoprotein N)
- VCP (valosin containing protein)
- MTM1 (myotubularin 1)
- DNM2 (dynamin 2)
- HSPB8 (heat shock protein family B (small) member 8)
- MT-ATP6 (mitochondrially encoded ATP synthase 6)
- MTMR14 (myotubularin related protein 14)
- HSPB1 (heat shock protein family B (small) member 1)
- BAP1 (BRCA1 associated deubiquitinase 1)
- CNTN1 (contactin 1)
- AMPD1 (adenosine monophosphate deaminase 1)
- CRYAB (crystallin alpha B)
- MAD2L1BP (MAD2L1 binding protein)
- RYR1 (ryanodine receptor 1)
- UBB (ubiquitin B)
- TRIM63 (tripartite motif containing 63)
- SRSF3 (serine and arginine rich splicing factor 3)
- DES (desmin)
- AOC3 (amine oxidase copper containing 3)
- TPM2 (tropomyosin 2)
- IRF6 (interferon regulatory factor 6)
- LAMP2 (lysosome associated membrane protein 2)
- ACTB (actin beta)
- EMD (emerin)
- MYMK (myomaker, myoblast fusion factor)
- TARS1 (threonyl-tRNA synthetase 1)
- MYH7 (myosin heavy chain 7)
- RBM45 (RNA binding motif protein 45)
- MATR3 (matrin 3)
- AOC2 (amine oxidase copper containing 2)
- TNFSF13B (TNF superfamily member 13b)
- SQSTM1 (sequestosome 1)
- ORAI1 (ORAI calcium release-activated calcium modulator 1)
- PNPLA2 (patatin like domain 2, triacylglycerol lipase)
- SDS (serine dehydratase)
- TARS3 (threonyl-tRNA synthetase 3)
- FLAD1 (flavin adenine dinucleotide synthetase 1)
- BAG3 (BAG cochaperone 3)
- SARDH (sarcosine dehydrogenase)
- CCDC78 (coiled-coil domain containing 78)
- SDHB (succinate dehydrogenase complex iron sulfur subunit B)
- MICU1 (mitochondrial calcium uptake 1)
- MAP3K20 (mitogen-activated protein kinase kinase kinase 20)
- ADSS1 (adenylosuccinate synthase 1)
- YARS2 (tyrosyl-tRNA synthetase 2)
- GNE (glucosamine (UDP-N-acetyl)-2-epimerase/N-acetylmannosamine kinase)
- GFER (growth factor, augmenter of liver regeneration)
- DNAJB6 (DnaJ heat shock protein family (Hsp40) member B6)
- MSTO1 (misato mitochondrial distribution and morphology regulator 1)
- MYF6 (myogenic factor 6)
- SORD (sorbitol dehydrogenase)
